Organism: Schizosaccharomyces pombe
Source: Gene Ontology annotations
Aspect: molecular function
Evidence codes: IEA electronic annotation

Genes annotated directly: enables, IEA (4):
leu3, cit1, acl1, lys4

Further genes annotated to more specific terms (2):
hcs1, acl2

GO term: acyltransferase activity, acyl groups converted into alkyl on transfer
Catalysis of the transfer of an acyl group from one compound (donor) to another (acceptor), with the acyl group being converted into alkyl on transfer.
Identifier: GO:0046912
Synonyms: acyltransferase, acyl groups converted into alkyl on transfer; transferase activity, transferring acyl groups, acyl groups converted into alkyl on transfer
Parent terms: is a acyltransferase activity
Child terms with annotated genes: 2-isopropylmalate synthase activity (1); ATP citrate synthase activity (2); homocitrate synthase activity (1); hydroxymethylglutaryl-CoA synthase activity (1); citrate synthase activity (1)
